Abnormal Coronary Vessel Morphology MP:0010551
Mus musculus, Enrichr library MGI Mammalian Phenotype Level 4 2024

Set type: genes associated with a phenotype
Resource: http://www.informatics.jax.org/

Genes (16):
Bcas3 Dync2h1 Gja1 Gpc3 Itga4 Jarid2 Lbx1 Nrp1 Pdgfb Plekhg5 Smad6 Speg Tbx18 Thbs4 Vegfa Zfpm2
